Disease: Liver Neoplasms, Experimental
Species: Homo sapiens
Database: Comparative Toxicogenomics Database
Identifier: MESH:D008114

Marker or mechanism genes (126):
- AFP (alpha fetoprotein): PMID 24012840, 32961231
- ALAS2 (5'-aminolevulinate synthase 2): PMID 11420682
- APOA4 (apolipoprotein A4): PMID 11420682
- APOC2 (apolipoprotein C2): PMID 11420682
- ATP7A (ATPase copper transporting alpha): PMID 23792645
- ATP7B (ATPase copper transporting beta): PMID 23792645
- BAK1 (BCL2 antagonist/killer 1): PMID 28100771
- BBC3 (BCL2 binding component 3): PMID 28100771
- BCL2 (BCL2 apoptosis regulator): PMID 10426811, 28100771
- BCL2L1 (BCL2 like 1): PMID 10426811, 28100771
- CCL20 (C-C motif chemokine ligand 20): PMID 30603057
- CCND1 (cyclin D1): PMID 28100771
- CD63 (CD63 molecule): PMID 11420682
- CDH1 (cadherin 1): PMID 20118494, 25319454
- CP (ceruloplasmin): PMID 23792645
- CTNNB1 (catenin beta 1): PMID 11280770, 20118494, 21147764
- CXCL9 (C-X-C motif chemokine ligand 9): PMID 11420682
- CYP1A2 (cytochrome P450 family 1 subfamily A member 2): PMID 11376689, 21147764
- CYP2A4: PMID 11420682
- CYP2C29: PMID 11420682
- CYP2E1 (cytochrome P450 family 2 subfamily E member 1): PMID 18056438
- CYP2F2: PMID 11420682
- CYP3A16: PMID 11420682
- ENO2 (enolase 2): PMID 2910524
- ESR1 (estrogen receptor 1): PMID 35044086
- F12 (coagulation factor XII): PMID 11420682
- FAS (Fas cell surface death receptor): PMID 30737368
- FOXM1 (forkhead box M1): PMID 15082532
- FOXP4-AS1 (FOXP4 antisense RNA 1): PMID 34545456
- GJB1 (gap junction protein beta 1): PMID 18308698
- GLUL (glutamate-ammonia ligase): PMID 20118494, 21147764
- GRP (gastrin releasing peptide): PMID 2910524
- GSTP1 (glutathione S-transferase pi 1): PMID 20188851, 2563599, 3124819, 7585603
- H19 (H19 imprinted maternally expressed transcript): PMID 11420682
- HGF (hepatocyte growth factor): PMID 11896611
- HRAS (HRas proto-oncogene, GTPase): PMID 20118494, 21147764, 27517622, 7955063
- IKBKG (inhibitor of nuclear factor kappa B kinase regulatory subunit gamma): PMID 30737368
- IL6 (interleukin 6): PMID 26297436
- JAK2 (Janus kinase 2): PMID 28100771
- KDR (kinase insert domain receptor): PMID 11956651
- KRAS (KRas proto-oncogene, GTPase): PMID 8603461
- MAPK1 (mitogen-activated protein kinase 1): PMID 28100771
- MAPK3 (mitogen-activated protein kinase 3): PMID 28100771
- MET (MET proto-oncogene, receptor tyrosine kinase): PMID 11956651
- MFGE8 (milk fat globule EGF and factor V/VIII domain containing): PMID 11420682
- MIR10A (microRNA 10a): PMID 21035526
- MIR125A (microRNA 125a): PMID 21035526
- MIR145 (microRNA 145): PMID 21035526
- MIR151A (microRNA 151a): PMID 21035526
- MIR181C (microRNA 181c): PMID 21035526
- MIR181D (microRNA 181d): PMID 21035526
- MIR183 (microRNA 183): PMID 21035526
- MIR186 (microRNA 186): PMID 21035526
- MIR18A (microRNA 18a): PMID 21035526
- MIR195 (microRNA 195): PMID 21035526
- MIR196B (microRNA 196b): PMID 21035526
- MIR200B (microRNA 200b): PMID 21035526
- MIR206 (microRNA 206): PMID 21035526
- MIR207: PMID 21035526
- MIR212 (microRNA 212): PMID 21035526
- MIR221 (microRNA 221): PMID 21035526
- MIR26A1 (microRNA 26a-1): PMID 21035526
- MIR26B (microRNA 26b): PMID 21035526
- MIR290: PMID 21035526
- MIR292: PMID 21035526
- MIR300 (microRNA 300): PMID 21035526
- MIR301A (microRNA 301a): PMID 21035526
- MIR30A (microRNA 30a): PMID 21035526
- MIR30B (microRNA 30b): PMID 21035526
- MIR30D (microRNA 30d): PMID 21035526
- MIR30E (microRNA 30e): PMID 21035526
- MIR324 (microRNA 324): PMID 21035526
- MIR331 (microRNA 331): PMID 21035526
- MIR335 (microRNA 335): PMID 21035526
- MIR336: PMID 21035526
- MIR338 (microRNA 338): PMID 21035526
- MIR339 (microRNA 339): PMID 21035526
- MIR340 (microRNA 340): PMID 21035526
- MIR347: PMID 21035526
- MIR349: PMID 21035526
- MIR34A (microRNA 34a): PMID 21035526
- MIR350: PMID 21035526
- MIR352: PMID 21035526
- MIR383 (microRNA 383): PMID 21035526
- MIR409 (microRNA 409): PMID 21035526
- MIR429 (microRNA 429): PMID 21035526
- MIR483 (microRNA 483): PMID 21035526
- MIR505 (microRNA 505): PMID 21035526
- MIR539 (microRNA 539): PMID 21035526
- MIR598 (microRNA 598): PMID 21035526
- MIR652 (microRNA 652): PMID 21035526
- MIR671 (microRNA 671): PMID 21035526
- MIR708 (microRNA 708): PMID 21035526
- MIR760 (microRNA 760): PMID 21035526
- MIR872: PMID 21035526
- MIR92B (microRNA 92b): PMID 21035526
- MIR98 (microRNA 98): PMID 21035526
- MIR99B (microRNA 99b): PMID 21035526
- MIRLET7B (microRNA let-7b): PMID 21035526
- MIRLET7D (microRNA let-7d): PMID 21035526
- MIRLET7E (microRNA let-7e): PMID 21035526
- MIRLET7I (microRNA let-7i): PMID 21035526
- MMP2 (matrix metallopeptidase 2): PMID 30603057
- MPEG1 (macrophage expressed 1): PMID 11420682
- MYC (MYC proto-oncogene, bHLH transcription factor): PMID 11280770, 18560566, 9079223
- NR1I3 (nuclear receptor subfamily 1 group I member 3): PMID 17172636, 24769335, 25656644
- PPAT (phosphoribosyl pyrophosphate amidotransferase): PMID 761203
- PRDX1 (peroxiredoxin 1): PMID 27517622
- RB1 (RB transcriptional corepressor 1): PMID 17854601
- RBMY1A1 (RNA binding motif protein Y-linked family 1 member A1): PMID 22073224
- RGN (regucalcin): PMID 11420682
- RRAS2 (RAS related 2): PMID 21147764
- SLC31A1 (solute carrier family 31 member 1): PMID 23792645
- SNX27 (sorting nexin 27): PMID 36029209
- SOCS1 (suppressor of cytokine signaling 1): PMID 15197228
- SOX4 (SRY-box transcription factor 4): PMID 21147764
- SPP1 (secreted phosphoprotein 1): PMID 11420682
- SQLE (squalene epoxidase): PMID 11420682
- STAT3 (signal transducer and activator of transcription 3): PMID 26297436, 28100771
- TEK (TEK receptor tyrosine kinase): PMID 11956651
- TGFA (transforming growth factor alpha): PMID 9079223
- TGFB1 (transforming growth factor beta 1): PMID 28100771
- TK1 (thymidine kinase 1): PMID 11420682
- TNF (tumor necrosis factor): PMID 28100771
- TP53 (tumor protein p53): PMID 28100771
- TSC22D1 (TSC22 domain family member 1): PMID 15833021, 17533171

Therapeutic target genes (3):
- CCNDBP1 (cyclin D1 binding protein 1): PMID 16501603
- PML (PML nuclear body scaffold): PMID 20377131
- TNFRSF10B (TNF receptor superfamily member 10b): PMID 18079962
